Phenotype: Negativism
Species: Homo sapiens
Database: Human Phenotype Ontology gene annotations
Description: Opposing or not responding to instructions or external stimuli.
Identifier: HP:0410291
Parent terms: is a Abnormal diminished volition

Genes with this phenotype in their diseases (9):
- APOL2 (apolipoprotein L2): schizophrenia (OMIM:181500)
- CHI3L1 (chitinase 3 like 1): schizophrenia (OMIM:181500)
- DAOA (D-amino acid oxidase activator): schizophrenia (OMIM:181500)
- DISC2 (disrupted in schizophrenia 2): schizophrenia (OMIM:181500)
- DRD3 (dopamine receptor D3): schizophrenia (OMIM:181500)
- HTR2A (5-hydroxytryptamine receptor 2A): schizophrenia (OMIM:181500)
- MTHFR (methylenetetrahydrofolate reductase): schizophrenia (OMIM:181500)
- RTN4R (reticulon 4 receptor): schizophrenia (OMIM:181500)
- SYN2 (synapsin II): schizophrenia (OMIM:181500)
